Structure: interatrial septum
Species: Mus musculus
Database: Alliance of Genome Resources curated wild-type expression
Identifier: EMAPA:17011
Parent terms: is a heart septum; part of heart atrium
Child terms with annotated genes: septum primum (19); foramen ovale of interatrial septum (1)
Aspect: anatomical structure

Genes expressed here (37):
- Ate1 (arginyltransferase 1): (TS17, knock-in reporter) PMID:12098698
- Bmp2 (bone morphogenetic protein 2): (TS17, RNA in situ) PMID:2226202
- Bmp4 (bone morphogenetic protein 4): (TS20, RNA in situ) PMID:11512673
- Cdhr1 (cadherin-related family member 1): (TS22, RNA in situ) PMID:16894625
- Col1a1 (collagen, type I, alpha 1): (TS26, immunohistochemistry) PMID:17029294
- Col1a2 (collagen, type I, alpha 2): (TS26, immunohistochemistry) PMID:17029294
- Col2a1 (collagen, type II, alpha 1): (TS19, RNA in situ) PMID:9119111; (TS20, immunohistochemistry) PMID:12883905
- Corin (corin, serine peptidase): (TS20, RNA in situ) PMID:10329693
- Crabp2 (cellular retinoic acid binding protein II): (TS18, immunohistochemistry) PMID:21409183; (TS20, immunohistochemistry) PMID:21409183
- Dhh (desert hedgehog): (TS23, RNA in situ) PMID:32151560
- Evc (EvC ciliary complex subunit 1): (TS20, immunohistochemistry) PMID:19251731; (TS21, immunohistochemistry) PMID:19251731
- Evc2 (EvC ciliary complex subunit 2): (TS21, immunohistochemistry) PMID:19251731; (TS20, immunohistochemistry) PMID:19251731
- Foxc1 (forkhead box C1): (TS21, RNA in situ) PMID:10474162; (TS23, RNA in situ) PMID:10474162
- Gata4 (GATA binding protein 4): (TS19, RNA in situ) PMID:19084512
- Gata6 (GATA binding protein 6): (TS19, RNA in situ) PMID:19084512
- Gja5 (gap junction protein, alpha 5): (TS24, RNA in situ) PMID:7771689
- Igfbp5 (insulin-like growth factor binding protein 5): (TS25, immunohistochemistry) PMID:26301497; (TS21, immunohistochemistry) PMID:26301497
- Inhba (inhibin beta-A): (TS18, RNA in situ) PMID:9707328
- Isl1 (ISL1 transcription factor, LIM/homeodomain): (TS20, immunohistochemistry) PMID:15703750; (TS21, knock-in reporter) PMID:23906961; 1 more
- Kdr (kinase insert domain protein receptor): (TS23, immunohistochemistry) PMID:22753134
- Klf13 (Kruppel-like transcription factor 13): (TS23, immunohistochemistry) PMID:28164238
- Lrrc10 (leucine rich repeat containing 10): (TS20, RNA in situ) PMID:17626279
- Nkx2-5 (NK2 homeobox 5): (TS20, RNA in situ) PMID:17626279; (TS19, RNA in situ) PMID:16223478
- Pdgfra (platelet derived growth factor receptor, alpha polypeptide): (TS22, RNA in situ) PMID:7502236
- Pdlim7 (PDZ and LIM domain 7): (TS21, knock-in reporter) PMID:24278323; (TS19, knock-in reporter) PMID:24278323
- Pdpn (podoplanin): (TS21, immunohistochemistry) PMID:17441204; (TS19, immunohistochemistry) PMID:17441204
- Pitx2 (paired-like homeodomain transcription factor 2): (TS19, RNA in situ) PMID:16223478; (TS17, RNA in situ) PMID:12397115
- Postn (periostin, osteoblast specific factor): (TS21, immunohistochemistry) PMID:18313657
- Prox1 (prospero homeobox 1): (TS23, immunohistochemistry) PMID:22753134
- Smad1 (SMAD family member 1): (TS19, immunohistochemistry) PMID:19116164
- Smad9 (SMAD family member 9): (TS19, immunohistochemistry) PMID:19116164
- Tbx5 (T-box 5): (TS19, RNA in situ) PMID:19084512; (TS23, immunohistochemistry) PMID:28164238; 2 more
- Tgfb2 (transforming growth factor, beta 2): (TS21, RNA in situ) PMID:12815630
- Tgfb3 (transforming growth factor, beta 3): (TS23, RNA in situ) PMID:12815630
- Tnr (tenascin R): (TS27, immunohistochemistry) PMID:1696875
- Vcan (versican): (TS19, immunohistochemistry) PMID:9734475; (TS19, RNA in situ) PMID:9734475; 2 more
- Vsnl1 (visinin-like 1): (TS19, RNA in situ) PMID:22138150; (TS22, immunohistochemistry) PMID:22138150; 1 more

Further genes annotated to more specific terms (14):
Tubg1, Tubg2, Gsc, Gja4, Tbx20, Atp2a2, Epha3, Ckb, Spred2, Hand2, Osr1, Tll1, Gsn, Acta2
